Curated Gene Ontology annotations of one organism
Evidence codes: EXP inferred from experiment; IDA direct assay; IMP mutant phenotype; IPI physical interaction; ND no data

biological_process (biological process, GO:0008150)
- Q14556 (Papillomavirus E2 N-terminal domain-containing protein): involved in, ND

positive regulation of actin filament polymerization (biological process, GO:0030838)
- E7 (Protein E7): involved in, IDA (has input UniProtKB:P06396) PMID:23729654

positive regulation of transcription by RNA polymerase II (biological process, GO:0045944)
- E6 (Protein E6): involved in, IDA PMID:21139582

regulation of Cdc42 protein signal transduction (biological process, GO:0032489)
- E6: involved in, IDA PMID:21139582

regulation of proteolysis (biological process, GO:0030162)
- E6: involved in, IDA PMID:31092861; involved in, EXP PMID:31092861

symbiont-mediated perturbation of host cell cycle progression (biological process, GO:0044071)
- E7: involved in, EXP PMID:19956366

symbiont-mediated perturbation of host process (biological process, GO:0044003)
- E5 (Probable protein E5): involved in, IDA PMID:20686024

symbiont-mediated perturbation of host transcription (biological process, GO:0052026)
- E7: involved in, IMP (has input UniProtKB:Q08050-1) PMID:10523841

symbiont-mediated suppression of host JAK-STAT cascade via inhibition of host IRF9 activity (biological process, GO:0039560)
- E7: involved in, IDA PMID:10388655

symbiont-mediated suppression of host apoptosis (biological process, GO:0033668)
- E6: involved in, EXP PMID:19956366
- E5: involved in, IMP PMID:11739687
- E7: involved in, IMP (has input UniProtKB:P42574; has input UniProtKB:P06396) PMID:23729654

symbiont-mediated suppression of host cGAS-STING signal transduction (biological process, GO:0141074)
- E7: involved in, EXP PMID:26405230

symbiont-mediated suppression of host transcription (biological process, GO:0039653)
- E6: involved in, IMP PMID:10400710

viral process (biological process, GO:0016032)
- E7: involved in, EXP PMID:25917549

DNA-binding transcription factor binding (molecular function, GO:0140297)
- E7: enables, IDA PMID:8245034; enables, IPI with UniProtKB:A0A0D9RYS3 PMID:8245034; enables, IPI with UniProtKB:P06400 PMID:8245034

PDZ domain binding (molecular function, GO:0030165)
- E6: enables, IPI with UniProtKB:O14907 PMID:21139582

cadmium ion binding (molecular function, GO:0046870)
- E7: enables, IDA PMID:8245034

identical protein binding (molecular function, GO:0042802)
- E6: enables, IPI with UniProtKB:P03126 PMID:22483108

molecular_function (molecular function, GO:0003674)
- E1 (Replication protein E1): enables, ND
- Q14556: enables, ND

protein binding (molecular function, GO:0005515)
- E6: enables, IPI with UniProtKB:O15350-1 PMID:11275986; enables, IPI with UniProtKB:Q12959 PMID:12444549; enables, IPI with UniProtKB:Q96QZ7 PMID:12444549
- E1: enables, IPI with UniProtKB:P03120 PMID:10982355; enables, IPI with UniProtKB:P03120 PMID:22617423; enables, IPI with UniProtKB:P03120 PMID:9223484
- L1 (Major capsid protein L1): enables, IPI with UniProtKB:P52292 PMID:11971900; enables, IPI with UniProtKB:Q14974 PMID:11971900; enables, IPI with UniProtKB:P52292 PMID:12551970
- L2 (Minor capsid protein L2): enables, IPI with UniProtKB:P52292 PMID:15507604; enables, IPI with UniProtKB:Q14974 PMID:15507604
- E2 (Regulatory protein E2): enables, IPI with UniProtKB:P03114 PMID:10982355; enables, IPI with UniProtKB:P03132 PMID:10982355; enables, IPI with UniProtKB:P17676 PMID:12692227
- E5: enables, IPI with UniProtKB:Q93050 PMID:7896830; enables, IPI with UniProtKB:Q8IU68 PMID:18158319; enables, IPI with UniProtKB:Q7Z403 PMID:18158319
- A7Y3Z3 (Protein E4): enables, IPI with UniProtKB:Q96SB4 PMID:17360743
- E7: enables, IPI with UniProtKB:Q08050-1 PMID:10523841; enables, IPI with UniProtKB:P10914 PMID:10702232; enables, IPI with UniProtKB:P06400 PMID:10779361

transcription regulator activator activity (molecular function, GO:0140537)
- E6: enables, IDA PMID:36867660

zinc ion binding (molecular function, GO:0008270)
- E7: enables, IDA PMID:8245034

T=7 icosahedral viral capsid (cellular component, GO:0039620)
- L1: part of, IMP PMID:20953154

cellular_component (cellular component, GO:0005575)
- E1: is active in, ND
- Q14556: is active in, ND

host cell Golgi apparatus (cellular component, GO:0044177)
- L2: located in, EXP PMID:30122350; located in, EXP PMID:25693203
- E5: located in, EXP PMID:7690419

host cell cytoplasm (cellular component, GO:0030430)
- E6: located in, EXP PMID:16507364; located in, EXP PMID:22483108
- E4 (Protein E4): part of, IDA PMID:15767402; located in, EXP PMID:17360743
- E7: located in, EXP PMID:3033296; located in, EXP PMID:18996550

host cell endoplasmic reticulum membrane (cellular component, GO:0044167)
- E5: located in, EXP PMID:7690419

host cell membrane (cellular component, GO:0033644)
- E5: located in, EXP PMID:19712955

host cell nucleus (cellular component, GO:0042025)
- E6: is active in, IDA PMID:14645580; located in, EXP PMID:22483108; located in, EXP PMID:16507364
- E2: located in, EXP PMID:25340539; located in, EXP PMID:25911730; located in, EXP PMID:7645246
- P0DKA0 (Protein E8^E2C): located in, EXP PMID:27064408
- E4: located in, EXP PMID:17360743
- E7: located in, EXP PMID:18996550; colocalizes with, IDA PMID:23729654

host cell plasma membrane (cellular component, GO:0020002)
- E5: part of, IDA PMID:19712955

host cytoskeleton (cellular component, GO:0044163)
- E2: part of, IDA PMID:15020762

Organism: Human papillomavirus 16
